# galactose 3-O-sulfotransferase activity

Organism: Mus musculus
Source: Gene Ontology annotations
Aspect: molecular function
Evidence codes: IBA biological aspect of ancestor; IDA direct assay; IEA electronic annotation; ISO sequence orthology

Catalysis of the reaction: N-acetyllactosamine + 3'-phosphoadenosine 5'-phosphosulfate = 3-sulfo-N-acetyllactosamine + adenosine 3',5'-bisphosphate. N-acetyllactosamine residues are found in a number of different carbohydrate types. N-acetyllactosamine can also be written as Gal-beta-(1,4)-GlcNAc.

Genes annotated directly (5):
- Gal3st2c (galactose-3-O-sulfotransferase 2C): enables, IEA; ISO
- Gal3st3 (galactose-3-O-sulfotransferase 3): enables, IBA; IEA; ISO
- Gal3st4 (galactose-3-O-sulfotransferase 4): enables, ISO; IEA
- Gal3st1 (galactose-3-O-sulfotransferase 1): enables, IEA
- Gal3st2 (galactose-3-O-sulfotransferase 2): enables, IDA PMID:15926885; IBA; IEA; ISO

Identifier: GO:0050694
Synonyms: Gal-3-O-sulfotransferase activity; galactose 3-O-sulphotransferase activity
Parent terms: is a sulfotransferase activity
Child terms with annotated genes: galactosylceramide sulfotransferase activity (5)
